Gene set: RNA Modification (GO:0009451)
Species: Homo sapiens
Database: Enrichr library GO Biological Process 2026
Set type: genes annotated to a Gene Ontology biological process
Resource: http://www.geneontology.org/

Genes (67):
JMJD6, QTGAL, A1CF, NOP58, CDK5RAP1, DTWD2, MRM1, APOBEC3F, LCMT2, RBM15B, TFB1M, FBL, METTL2A, NSUN2, OSGEP, TRUB2, THUMPD1, METTL3, TRIT1, METTL14, AARS1, QTMAN, SSB, TRDMT1, TRMT9B,
RPUSD3, SYNCRIP, APOBEC3G, APOBEC1, PUS3, TRMT11, FBLL1, TRMT112, METTL6, TRMT1, ALKBH7, THG1L, NSUN6, ADAR, BCDIN3D, ELP5, DTWD1, HNRNPAB, RBM15, ALKBH1, NAT10, FTSJ1, NOP56, PUS7L, TSR3,
RPUSD4, ADARB1, TRUB1, SNU13, QNG1, MEPCE, PARN, FTSJ3, NSUN4, NOP10, HENMT1, THUMPD2, PUS7, ANKRD16, SARS1, METTL1, WDR4
